Set: DNA catabolic process, endonucleolytic (GO:0000737)
Species: Caenorhabditis elegans
Database: WormEnrichr library Coexpression Predicted GO Biological Process 2018
Set type: genes predicted for the term from their co-expression with genes already linked to it

Genes (26):
R05D3.8, kbp-2, cku-70, rpa-2, pold-2, rfc-3, apc-1, gfl-1, mcm-10, mdt-20, nop-1, zhit-1, bmk-1, aap-1, cyn-10, dscc-1, riok-2, rcq-5, scc-1, rde-4, san-1, gro-1, pmlr-1, ddb-1, leo-1,
ztf-8
